QL
Caenorhabditis elegans, WormBase anatomy annotations

Postembryonic neuroblast, migrates posteriorly.

Identifier: WBbt:0004056
Parent terms: is a Q cell

Genes expressed here (32):
- dsh-2 (DiSHevelled related): WBPaper00053617
- unc-73 (CRAL-TRIO domain-containing protein;DH domain-containing protein;Rho guanine nucleotide exchange factor 26;Triple functional domain protein): WBPaper00003027
- mig-15 (Serine/threonine-protein kinase mig-15): WBPaper00032247
- apr-1 (Adenomatous polyposis coli protein;Adenomatous polyposis coli protein-related protein 1): WBPaper00053617
- ani-1 (Anillin-like protein 1): WBPaper00046615
- pig-1 (Maternal embryonic leucine zipper kinase): WBPaper00027680
- lin-14 (Protein lin-14): WBPaper00001137; WBPaper00001468
- hlh-2 (Helix-loop-helix protein hlh-2): WBPaper00002826
- cor-1 (Coronin-like protein cor-1): WBPaper00042520
- pry-1 (Axin-like protein pry-1): WBPaper00005278
- mig-5 (Segment polarity protein dishevelled homolog mig-5): WBPaper00027345; WBPaper00053617; WBPaper00055913
- mig-2 (Ras-related C3 botulinum toxin substrate 1;Signal recognition particle protein): WBPaper00002878
- cdh-3 (Cadherin-3): WBPaper00057287
- egl-46 (Transcription factor egl-46): WBPaper00004624
- ceh-13 (Homeobox protein ceh-13): WBPaper00032330
- lin-39 (Homeobox protein lin-39): WBPaper00032330
- dpy-19 (C-mannosyltransferase dpy-19): WBPaper00004437; WBPaper00057287
- unc-40 (Netrin receptor unc-40): WBPaper00002571; WBPaper00057287
- cki-1 (Cyclin-dependent kinase inhibitor 1): WBPaper00003201
- lin-32 (Protein lin-32): WBPaper00044937
- ceh-20 (Homeobox protein ceh-20): WBPaper00025016
- vang-1 (Vang-like protein): WBPaper00055913
- cdh-4 (Cadherin-4): WBPaper00057287
- mab-5 (Homeobox protein mab-5): WBPaper00001492; WBPaper00040419
- mom-5 (Protein mom-5): WBPaper00046000; WBPaper00053617
- toe-2 (Target of ERK kinase mpk-1): WBPaper00045422
- cam-1 (Tyrosine-protein kinase receptor cam-1): WBPaper00003653; WBPaper00046000; WBPaper00053617
- ect-2 (Protein ECT2): WBPaper00026774
- prkl-1 (LIM zinc-binding domain-containing protein): WBPaper00055913
- pop-1 (Protein pop-1): WBPaper00002998
- lin-26 (Transcription factor lin-26): WBPaper00002551
- mig-21 (Abnormal cell migration protein 21): WBPaper00040419
